autosomal recessive cutis laxa type IID
Danio rerio, Alliance of Genome Resources disease annotations

An autosomal recessive cutis laxa type II classic type that is characterized by generalized skin wrinkling with sparse subcutaneous fat and dysmorphic progeroid facial featuret and that has material basis in homozygous mutation in the ATP6V1A gene on chromosome 3q13.

Identifier: DOID:0070129
Synonyms: ARCL2D; AUTOSOMAL RECESSIVE CUTIS LAXA TYPE 2D
Parent terms: is a autosomal recessive cutis laxa type II classic type
Evidence codes: IEA electronic annotation

Associated genes (2):
- atp6v1aa (ATPase H+ transporting V1 subunit Aa): implicated via orthology, IEA based on ATP6V1A (Hsa)
- atp6v1ab (ATPase H+ transporting V1 subunit Ab): implicated via orthology, IEA based on ATP6V1A (Hsa)
